# ZNF345 (zinc finger protein 345)

Organism: Homo sapiens
Source: ChEA3 tissue library, lymphatic
Content: genes co-expressed with the factor in samples of this tissue

Co-expressed genes (300):
ZNF718, ZNF154, ZNF550, STPG4, PIGBOS1, MRPS31P5, PARGP1, ZC3H10, DCP1A, CASP8AP2, RP11-15H20.8, ANOS2P, CSNK1G1, POLR1HASP, LINC00680, RP3-465N24.5, BMS1P7, RP1-283E3.4, MRPS31P4, RP11-128B16.5, SLC71A3P, RPL23AP53, THTPA, UBE2Q2P2, ZNF518A,
RP11-252A24.2, BMS1P2, BMS1P4, WASHC2EP, ZNF383, RP11-43F13.1, TRIM17, FAM238A, ENPP7P1, SMIM8, DET1, NOL12, ZNF596, MIPEPP3, RP11-206L10.8, CD99P1, HCG22, ACYP2, UBE2Q2P1, RP11-303G3.6, RP11-885B4.2, CTD-2313N18.7, RP11-343C2.9, C10orf143, PFN1P4,
CTD-2547E10.6, LASP1NB, ERVK3-1, LRRC37BP1, TRGV2, ALG1L2, SPDYE18, AC009120.3, CCDC179, VPS11, TMEM191C, WASHC2FP, RP11-402G3.5, RP1-172N19.1, TEX21P, TRGV1, CHMP4A, AC093642.5, PGBD4P3, DEFB109B, ARMH4, FUT4, RP11-111F5.5, RP11-73B2.6, FBXO24,
AC092835.2, RFX4, AC005779.2, NBPF5P, HSFY2, LA16C-306E5.2, AC007875.2, TIMM23B, EMG1, SMURF2P1, GNRHR, FER1L5, RIOX1, RP11-123K3.4, OR7E126P, PDXDC2P, RNASE11, ANKRD18CP, GS1-259H13.13, PDZK1P1, PRIM2, NBPF1, PFN1P8, CHFR, ERICH6,
TSSK1B, SUZ12P1, RP11-475I24.9, RP11-453E17.3, CDIPTOSP, RP11-643G16.4, TDH, KIF27, FIGNL2, TRPC5OS, GTF2IP12, RP1-302G2.5, ZFP90, CCDC200, WEE2, RP4-614O4.11, CEP164P1, SUGT1P1, KIZ, RP11-505K9.4, TRIM26BP, ZNF512, RP11-27I1.4, RBM4B, ZC3H12B,
ANKRD20A5P, NKAPP1, PAIP2, RP11-58E21.1, RP11-508N22.9, RP11-343C2.7, RP5-937E21.8, AC130709.1, CFAP99, EIF4ENIF1, R3HDM2, RP11-574K11.31, H2BC1, RP11-6B6.3, HMGB3P20, AC007228.8, IDSP1, TPTE2P2, GHRL, SHQ1, PPP1R2, PGAM2, SPNS1, CH17-472G23.2, BMS1P3,
MRPL35P3, NBDY, FAM236A, RP11-141C7.2, SMIM2, AC005154.7, RP11-392E22.5, CREB1, CTD-2666L21.1, LRRC77P, PRPF18, AP000304.12, HLA-L, SSUH2, AC068279.3, SERGEF, DEFB109D, CTB-161M19.2, PARG, RP11-106M3.2, SUGT1P2, RP11-402G3.3, TPTE, C2orf92, STARD5,
STRIP1, RPL23AP87, RP11-382B18.5, ZNF969P, ESRRAP2, FDPSP7, LINC01347, AC096579.13, RP1-274L7.4, WHAMMP3, PPP1R2B, CXorf51B, RP11-262H14.11, TTC36, RPL7P42, RP11-795F19.5, SUGT1P3, MDP1, LIAT1, ERCC4, CSPG4P11, RPSAP41, TUBA3C, CATSPERZ, MATN1,
CCDC150P1, RP3-511B24.5, GOLGA8M, RP11-69A21.2, GFOD3P, HCG27, RP11-204M4.2, CCDC180, TUBA3E, RP11-192I24.1, RP11-574E24.3, CST13P, BEND3P1, OBI1, ZNF785, MRPL46, C16orf82, KCNJ13, IFT70B, BBOF1, RP1-37E16.12, RP13-33H18.1, RP11-84A14.6, AF011889.5, GPR79P,
C6orf47, FGF11, AC131097.4, GAPDHS, SRP54-AS1, RP11-141C7.5, OR7E47P, SPDYE1, ATE1OSP, XX-FW81066F1.2, ZNF337, CSPG4P10, RNY4P13, INCA1, ZBTB45P1, RP11-295P9.13, NR2E3, SDHAP1, RP11-346J10.2, ZNF605, AC010547.9, RP11-6L6.2, ZC3H6, RP11-763B22.3, RP11-407P15.1,
EEF1DP2, AC006116.20, CH17-270A2.2, RP11-248C1.3, RP11-274B21.13, RP11-451G4.2, LINC00674, RP13-726E6.2, AC004381.8, PDPK1, HAUS5, RP11-756A22.7, RP11-322N21.2, ANTXRL, PFN1P3, TMEM265, NUPR2, RP11-690I21.3, RRN3P3, AL450992.6, RP3-370M22.8, CH17-478G19.2, BCORP1, RP4-533D7.3, CROCCP2,
PAGE2B, ZNF761, OFD1P6Y, SNUPN, TZMP1, RPS21P4, ADPRHL1, AC008132.13, AC016582.2, RP5-1065J22.4, RP11-15B24.3, LRRC7, PSPC1P1, RP11-1023L17.1, RP11-100G15.12, SLC25A51, ALX3, AC010980.2, ZNF286B, RP3-461F17.3, ADAM7, GS1-600G8.4, FADD, DNAJB13, ZNF705A
